# constructed

Organism: Homo sapiens
Source: Harmonizome dataset GeneRIF Biological Term Annotations
Set type: biological term
Association: gene-biological term associations from literature-supported statements describing functions of genes
Measurement: association by literature curation

Genes (64):
- GNB5 (G protein subunit beta 5)
- BEST1 (bestrophin 1)
- UGT1A9 (UDP glucuronosyltransferase family 1 member A9)
- PRMT1 (protein arginine methyltransferase 1)
- ERBB3 (erb-b2 receptor tyrosine kinase 3)
- CYP2E1 (cytochrome P450 family 2 subfamily E member 1)
- IFNAR1 (interferon alpha and beta receptor subunit 1)
- ARHGEF5 (Rho guanine nucleotide exchange factor 5)
- HSPH1 (heat shock protein family H (Hsp110) member 1)
- HLA-DRB1 (major histocompatibility complex, class II, DR beta 1)
- F9 (coagulation factor IX)
- TMBIM6 (transmembrane BAX inhibitor motif containing 6)
- TNF (tumor necrosis factor)
- SCN5A (sodium voltage-gated channel alpha subunit 5)
- MIR145 (microRNA 145)
- CYP4A22 (cytochrome P450 family 4 subfamily A member 22)
- PFKP (phosphofructokinase, platelet)
- PLCH1 (phospholipase C eta 1)
- EPCAM (epithelial cell adhesion molecule)
- MC4R (melanocortin 4 receptor)
- IL11 (interleukin 11)
- CYP2D6 (cytochrome P450 family 2 subfamily D member 6 (gene/pseudogene))
- ERBB2 (erb-b2 receptor tyrosine kinase 2)
- MYD88 (MYD88 innate immune signal transduction adaptor)
- ESR1 (estrogen receptor 1)
- UTS2R (urotensin 2 receptor)
- PFKM (phosphofructokinase, muscle)
- CHIA (chitinase acidic)
- PTP4A3 (protein tyrosine phosphatase 4A3)
- TAP1 (transporter 1, ATP binding cassette subfamily B member)
- BECN1 (beclin 1)
- TF (transferrin)
- ANXA5 (annexin A5)
- TGFBI (transforming growth factor beta induced)
- VDR (vitamin D receptor)
- TERT (telomerase reverse transcriptase)
- CFTR (CF transmembrane conductance regulator)
- TAP2 (transporter 2, ATP binding cassette subfamily B member)
- BACE1 (beta-secretase 1)
- EGFR (epidermal growth factor receptor)
- POLB (DNA polymerase beta)
- CCR5 (C-C motif chemokine receptor 5)
- CHRNG (cholinergic receptor nicotinic gamma subunit)
- DNMT3B (DNA methyltransferase 3 beta)
- EMILIN1 (elastin microfibril interfacer 1)
- PLAT (plasminogen activator, tissue type)
- CD1C (CD1c molecule)
- CYP19A1 (cytochrome P450 family 19 subfamily A member 1)
- MYBPC1 (myosin binding protein C1)
- PBK (PDZ binding kinase)
- IL11RA (interleukin 11 receptor subunit alpha)
- ACE2 (angiotensin converting enzyme 2)
- FMO3 (flavin containing dimethylaniline monoxygenase 3)
- BAG1 (BAG cochaperone 1)
- INS (insulin)
- SNORD115-1 (small nucleolar RNA, C/D box 115-1)
- ALDH3A2 (aldehyde dehydrogenase 3 family member A2)
- SMTN (smoothelin)
- COL2A1 (collagen type II alpha 1 chain)
- MEFV (MEFV innate immunity regulator, pyrin)
- MMP1 (matrix metallopeptidase 1)
- PIM3 (Pim-3 proto-oncogene, serine/threonine kinase)
- CYB5A (cytochrome b5 type A)
- SPP1 (secreted phosphoprotein 1)
